Organism: Xenopus tropicalis
Source: Gene Ontology annotations
Aspect: biological process
Evidence codes: IBA biological aspect of ancestor

Genes annotated directly (1):
- ntrk2 (neurotrophic receptor tyrosine kinase 2): involved in, IBA

GO term: cellular response to brain-derived neurotrophic factor stimulus
A process that results in a change in state or activity of a cell (in terms of movement, secretion, enzyme production, gene expression, etc.) as a result of a brain-derived neurotrophic factor stimulus.
Identifier: GO:1990416
Synonyms: cellular response to BDNF stimulus
Parent terms: is a cellular response to nerve growth factor stimulus
